Organism: Homo sapiens
Source: ChEA3 tissue library, cervix
Content: genes co-expressed with the factor in samples of this tissue

Co-expressed genes (300):
TNFSF14, PDCD6IPP2, SNAPC1, RCSD1, ST18, ZNF969P, ERCC4, DLEC1, SRSF12, COX16, IPO5P1, ZNF321P, ZNF267, RASGRP3, SCIMP, APOBEC3G, SPN, LIPT1, CHST5, PKNOX1, RPLP0P2, AC111200.2, RP11-113I24.1, DNAH9, ZNF208,
PCDHA5, PABIR3, ANKRD44, SLAMF7, LILRA2, CR1, SYP, C2orf92, ANXA4, AL353898.1, RP11-1016B18.1, ZNF843, ABHD1, SYNE4, FAM221A, GTF2IRD2, CCNB3P1, TNFRSF9, AC073055.2, PADI2, MDS2, CCL5, AC005154.7, ZNF600, MR1,
FTLP10, GPR85, GRIN2B, RP11-333E13.4, ZNF829, SLC25A34, CTD-3088G3.8, SLC60A1, ZNF793, TFEC, PDGFA, RAB21, TSPAN10, HAVCR2, RP11-586D19.1, Z97634.3, KCNE3, WNT3, AC016739.2, DDX25, LYPD5, CD48, SIRPB2, CLIC2, KCNG4,
NWD1, AARD, CFAP107, ZNF716, BCDIN3D, RP13-198D9.4, ZNF737, GTF2H5, RASGEF1B, P2RX7, ZNF583, CD209, AK9, CASP1, CCL22, ZNF701, SNX16, ZNF345, DOCK8-AS1, DPH3, PTPN2, ZNF726, TMEM106A, MYO9A, BCL2L14,
CCDC141, PRKCB, ZIM3, RPS18P9, ITIH5, MITD1, KLHL6, CALCRL, SPINK1, RPL21P11, CLEC4D, RPL21P126, CLEC12A, SIGLEC10, RNFT1, CFAP91, RNASE2, ZNF383, FAM161B, SLC7A7, CLEC4E, AC090498.1, CNOT4, FAM74A4, CLEC3A,
FCRL2, SLC11A1, ZNF385C, ZNF527, PAIP2, GAPDHP72, UTP11, CD300E, GEMIN6, FCER1G, MRPL57, ZNF554, RP11-64C12.3, FMC1, IRAK3, RIT1, RP11-809N15.3, MAFF, STAT4, SLC24A4, TMEM258, UPB1, SMIM26, ZNF567, IAH1,
CDKAL1, HAMP, RP11-190C22.1, IGHVII-30-43, ZNF141, RP11-139K1.2, RUBCN, CYP4F8, PPM1K, LPXN, DAND5, FCAR, DEMA1, ZC3H12D, SENP2, SNAP23, SNX10, IDO2, ZNF20, ZFAND2A, LAP3, SAMD5, QTMAN, RP11-543P15.1, LMNTD1,
RP11-383G6.4, NOD2, SINHCAFP3, XKR9, CATIP, OLA1P2, FBXO33, SIGLEC5, NPFFR1, ANKRD22, RP11-58E21.1, ELOC, RP11-229P13.2, LYSET, AP006285.1, AP006285.2, SLC4A8, CTB-134H23.3, NEUROD2, TIPE3, N4BP2L1, AP000281.1, CD36, SENP7, MT1A,
ZNF677, TSLIG1, NMNAT1, ALDH1L1, GRM3, LILRA3, RNF157, ZNHIT1, C9orf85, RP11-731J8.1, TLR2, FAM9C, ZNF585A, DCUN1D3, KBTBD8, RPL10P1, AC016708.2, APOC2, LRRC74BNL, DOCK2, RP11-260N14.1, TMEM266, NSUN3, TMEM130, SDC3,
ZNF826P, RPL36A-HNRNPH2, IL2RA, MRPS36P1, EIF1B, CAMK2B, F5, PIK3AP1, RP5-1118D24.2, AC069542.1, MRC1, TSLIG3C, FRMPD3, TANK, ACSL6, ENTPD1, RPS18P12, DHODH, CLVS1, RUNX3, EFCAB12, LILRA6, FAR2, CCDC69, CATSPERG,
ZSWIM7, ZNF875, SLC9A4, CTD-2287O16.1, GPR84, ADAMDEC1, CHURC1-FNTB, CYP17A1, RPL24P2, ZFP82, MSANTD1, MARCO, TMEM18, RALYL, TBC1D27P, FGF23, HNRNPA3P6, TMSB4XP4, SAG, F13A1, GSTT4, GTF2IP12, MT1M, ZNF470, CTC-539A10.7,
KMO, TNF, TTYH1, TLR8, IRF8, DISP2, RRAGD, CD47, LAIR1, AHDC1, FCN1, CADM1, SLC30A2, BMPR1B, CHN2, LRRC57, PRR19, RSU1P2, LRRC25, MS4A4A, SRP19, TPTE2P2, ZNF439, COX17, RPL10P3

Transcription factor: ZSCAN5A (zinc finger and SCAN domain containing 5A)
